# PCGF2 (polycomb group ring finger 2)

Organism: Homo sapiens
Source: ChEA3 tissue library, adipose
Content: genes co-expressed with the factor in samples of this tissue

Co-expressed genes (300):
EBF4, TMEM39B, KIF17, GMDS, RHOC, VASP, RPL28, C8G, MAP7D1, SAXO4, RPS16, GFRA3, ARPC4-TTLL3, PLEKHA4, FCN3, TSKS, EPX, AC002985.3, LRRC56, RNF183, GAL3ST1, GABRD, VWA2, RP11-169K16.8, CATSPER3,
RP11-1365D11.1, RP5-874C20.8, C6orf118, CTD-2026G22.1, WFDC9, RP3-369A17.6, SPEM1, MPO, PYDC1, NT5C3AP1, EIF1, CCDC120, PRRG2, STX4, ATP6V0C, TCN1, PTPN5, MAEL, RIBC1, RASAL1, GORASP2, LYLDT1, RBM11, RP11-793H13.10, CCNP,
TTLL10, KRT17P5, MROH2B, TRPC3, ZDHHC1, ZIM2, HSF2BP, OTUD5, SAFB, PMF1-BGLAP, ART5, AC074141.1, AQP7P3, RHOA, CRACDL, CPSF4L, MYH9, MPP2, ALDH3A1, TBATA, PRCC, YWHABP2, YBX3, USP11, NLRP6,
APOBEC3H, GYPA, TNNT3, CANX, RBAK-RBAKDN, SH2D2A, PSME1, TRAIP, CXCL13, ABLIM2, AC008074.1, DHX40P1, NYAP1, TLE6, SLC8A3, TCEA2, IL34, LOC102724594, SF3B2, CD81, PDE4A, AC002310.11, CCAR2, PKIG, CEACAM5,
PCSK4, MST1R, INMT-MINDY4, CHURC1-FNTB, OVGP1, CCDC61, BST2, SH2D4B, ETV7, AKAP8, PTOV1, GGT5, AIRE, SMIM5, ZNF833P, TMIGD3, ZBTB49, ADAM15, REM1, EPN1, TERF2, TUT1, SPMIP6, WBP2, DCAF15,
S100A6, RHPN1, CIZ1, CASC3, MTMR14, CNTROB, APOC3, RSPO2, CFAP65, RALBP1, PAF1, LRSAM1, RTN2, EPHA2, SYS1-DBNDD2, HAUS8, ZNF707, CFAP61, LENG1, NECTIN2, SSRP1, SDCBP, LYPD3, TOP1MT, SKOR1,
MTCL3, CNOT3, ADAMDEC1, CNNM3, LRRC23, ANP32B, TESC, BAIAP2L2, P2RY2, BATF, SLC37A1, PLCG1, DNTTIP1, CTF1, TFPT, ABI3, REEP4, TMEM25, CRIP2, RAD23A, S100A2, TMEM219, CACNA2D2, RAP1A, LY75-CD302,
THOC6, CD177, ARHGEF19, NAALADL1, CCDC159, AURKC, CLASRP, ARHGAP1, DENND6B, KHK, CAPZB, CCDC9, RAPGEFL1, LAMC3, PSMC3IP, DRC4, MAPKAPK2, FUBP3, CDKN3, USP39, LIPT2, FMNL3, MIR1199, DBNL, PARD6A,
BMX, ABC12-47964100C23.1, PDE9A, CFAP57, MAT2B, PELP1, PRKCSH, ELL3, DLGAP3, SUGP1, IFI27, SPAG7, IGLV8-61, YJEFN3, ASB9, PDZD4, KCNQ4, KRABD3, PPP1R14A, PRPH, SRRT, SMAGP, NSMCE1, THRAP3, CEP131,
TFEB, EFCC1, NCAPH2, LMF2, SGF29, TAB1, ADCY3, ZMAT2, BCL2L12, ZNF775, ZMYND15, ZNF213, LAMTOR2, PPIB, DNAAF11, SCNN1D, SWSAP1, OIP5, MAGOH, RADIL, CDH24, RFX1, NOC4L, GNB2, DBNDD2,
DAZAP1, WSCD1, CACNB3, CIRBP, LHPP, RAB3IL1, CCDC47, CCDC62, ILKAP, TLE5, CAMTA2, JPH1, SHLD1, ZNF764, LPCAT4, SNRPD2, ARHGEF25, COPS6, N4BP3, ZHX1-C8orf76, GOLGA8K, TSPAN1, MARK4, TDRD10, WNK3,
TBKBP1, CHD4, SHROOM2, PKN3, AGFG2, CCDC163, ZNF622, IFFO1, DHRS13, ARHGAP33, RERE, ARMC7, CES4A, CFAP20DC, NRAP, ADM, SPRY2, NDOR1, TMEM51, KRI1, CXXC1, CCNK, PRPF6, TSC2, RPGR
